Organism: Arabidopsis thaliana
Source: Gene Ontology annotations
Aspect: biological process
Evidence codes: IMP mutant phenotype

Genes annotated directly (9):
- AGK2 (guanylate kinase): involved in, IMP PMID:17727616
- ARGOS (auxin-regulated gene involved in organ size): acts upstream of or within, IMP PMID:12953103
- AT1G55460 (DNA/RNA-binding protein Kin17, conserved region): involved in, IMP PMID:24713636
- AT1G67120 (midasin-like protein): involved in, IMP PMID:27824150
- AT3G06200 (P-loop containing nucleoside triphosphate hydrolases superfamily protein): involved in, IMP PMID:17727616
- DDL (SMAD/FHA domain-containing protein): involved in, IMP PMID:16679419
- FHA2 (SMAD/FHA domain-containing protein): involved in, IMP PMID:23192389
- SEF (HIT-type Zinc finger family protein): acts upstream of or within, IMP PMID:17470967
- SPL7 (squamosa promoter binding protein-like 7): involved in, IMP PMID:24335506

Further genes annotated to more specific terms (197):
ABCB1, ABCB13, ABCB19, ADS1, AGL104, AGL14, AGL30, AGL65, AGL66, AGL67, AGL94, AIL6, AMP1, ARL, ARP5, ARR11, AT1G11160, AT1G17145, AT1G33610, AT1G34110, AT1G60420, AT1G66810, AT1G72290, AT1G78420, AT1G79620,
AT2G18010, AT2G21480, AT2G23950, AT2G25010, AT2G25790, AT2G28625, AT2G41225, AT2G41800, AT2G42080, AT3G02242, AT3G11580, AT3G15380, AT3G18360, AT3G23090, AT3G23860, AT3G24240, AT3G45260, AT3G47180, AT3G49720, AT3G63020, AT4G17810, AT4G20350, AT4G26540, AT4G31250, AT4G39110,
AT5G03220, AT5G03500, AT5G08390, AT5G08520, AT5G19740, AT5G23430, AT5G24740, AT5G44585, AT5G45780, AT5G46520, AT5G48940, AT5G52140, AT5G52150, AT5G52155, AT5G56040, AT5G66815, ATHB-15, ATM1, BAM1, BAM2, BAM3, BB, BIN2, BRC1, CALS5,
CDPK2, CGR3, CHR11, CKL6, CLE18, CLE19, CLE4, CLE45, CLE8, CLV2, CPK17, CPK24, CPK34, CRN, CRY1, CRY2, CYP71, CYP78A5, DA1, DDF1, DEK1, DWA3, emb2444, EXO70C1, EXO70C2,
FAF1, FAF2, FAF3, FAF4, FMO GS-OX5, GAI, GRP5, GSK1, GSL10, HB-3, HPY2, IBR5, IKU1, JKD, JMJ14, LLG2, LLG3, LNG1, LNG2, LUG, MAPKKK20, MAPKKK7, MCM2, MGP, MKK5,
MPK6, MYB101, MYB11, MYB120, MYB56, MYB97, NAC032, NIK1, NIK3, NRAMP2, NUC, OFP1, ORS1, PAS2, PCAP1, PFS2, PME3, PRF3, PRK2A, PRK3, PRK4, PRK5, PTL, RABA4D, RALFL19,
RALFL4, RALFL8, RFC3, RGA1, RGF1, RGF2, RGF3, RGF5, RGF6, RGF7, RGF8, RGF9, ROPGEF1, ROPGEF12, ROPGEF14, ROPGEF9, RR1, RR10, RR12, RR18, RR2, RRG, SAB, SAL1, SAMBA,
SAP, SARK, SHB1, SHD, SKdZeta, sks13, SPI, TCP12, TCTP, TED4, TFIIB, TOP1ALPHA, TPST, TRM3, TRM4, TRM5, TWD1, ULT1, ULT2, XIP1, ZPR3, ZPR4

GO term: regulation of developmental growth
Any process that modulates the frequency, rate or extent of developmental growth.
Identifier: GO:0048638
Parent terms: is a regulation of growth; is a regulation of developmental process
Regulates: regulates developmental growth
Child terms with annotated genes: regulation of meristem growth (79); regulation of multicellular organism growth (3); regulation of organ growth (20); positive regulation of developmental growth (16); negative regulation of developmental growth (19); regulation of unidimensional cell growth (86); regulation of seed growth (13); regulation of root hair elongation (3); regulation of developmental vegetative growth (5)
